# SMPD2

Organism: Homo sapiens
Source: Enrichr library BioPlex 2017
Set type: proteins that physically interact with the named protein or belong to its complex
Resource: http://bioplex.hms.harvard.edu/

Genes (19):
- LRRTM1 (leucine rich repeat transmembrane neuronal 1)
- PCDHGB4 (protocadherin gamma subfamily B, 4)
- PCDHGA5 (protocadherin gamma subfamily A, 5)
- LRRC32 (leucine rich repeat containing 32)
- MTHFR (methylenetetrahydrofolate reductase)
- PLVAP (plasmalemma vesicle associated protein)
- PCDHB7 (protocadherin beta 7)
- TEX28 (testis expressed 28)
- TMED6 (transmembrane p24 trafficking protein 6)
- PCDHAC2 (protocadherin alpha subfamily C, 2)
- KCNC4 (potassium voltage-gated channel subfamily C member 4)
- ANAPC10 (anaphase promoting complex subunit 10)
- ZNRF4 (zinc and ring finger 4)
- CDC50A (cell division cycle 50 P4-ATPase accessory subunit A)
- PCDHB16 (protocadherin beta 16)
- ENTREP3 (endosomal transmembrane epsin interactor 3)
- RPN2 (ribophorin II)
- PCDHA3 (protocadherin alpha 3)
- FNTB (farnesyltransferase, CAAX box, subunit beta)
